Organism: Gallus gallus
Source: Gene Ontology annotations
Aspect: biological process
Evidence codes: IBA biological aspect of ancestor; IEA electronic annotation

Genes annotated directly (3):
- HRG (histidine rich glycoprotein): involved in, IBA
- SERPINF2 (serpin family F member 2): involved in, IEA
- THBS1 (thrombospondin 1): involved in, IEA

GO term: negative regulation of fibrinolysis
Any process that stops, prevents, or reduces the frequency, rate or extent of fibrinolysis, an ongoing process that solubilizes fibrin, resulting in the removal of small blood clots.
Identifier: GO:0051918
Synonyms: down regulation of fibrinolysis; down-regulation of fibrinolysis; downregulation of fibrinolysis
Parent terms: is a positive regulation of blood coagulation; is a positive regulation of response to external stimulus; is a negative regulation of biological process; is a regulation of fibrinolysis
Regulates: negatively regulates fibrinolysis
